Organism: Homo sapiens
Source: Probes & Drugs

Targets (15):
- TUBB1 (tubulin beta 1 class VI): stabiliser; drug target
- TUBA3C (tubulin alpha 3c): stabiliser; drug target
- TUBB3 (tubulin beta 3 class III): stabiliser; drug target
- TUBB4B (tubulin beta 4B class IVb): stabiliser; drug target
- TUBB6 (tubulin beta 6 class V): stabiliser; drug target
- TUBA1C (tubulin alpha 1c): stabiliser; drug target
- TUBA4A (tubulin alpha 4a): stabiliser; drug target
- TUBB2A (tubulin beta 2A class IIa): stabiliser; drug target
- TUBB8 (tubulin beta 8 class VIII): stabiliser; drug target
- TUBA3E (tubulin alpha 3e): stabiliser; drug target
- TUBA1B (tubulin alpha 1b): stabiliser; drug target
- TUBB4A (tubulin beta 4A class IVa): stabiliser; drug target
- TUBA1A (tubulin alpha 1a): stabiliser; drug target
- TUBB (tubulin beta class I): stabiliser; drug target
- TUBB2B (tubulin beta 2B class IIb): stabiliser; drug target

Compound: Larotaxel
